FRMD5
Homo sapiens, miEAA, NPInter mature

microRNAs (6):
hsa-miR-153-3p, hsa-miR-6807-3p, hsa-miR-4458, hsa-miR-217-5p, hsa-miR-98-5p, hsa-miR-4500
